alkaline pH resistance: increased (potassium hydroxide)
Saccharomyces cerevisiae S288C, Saccharomyces Genome Database phenotype annotations

Parent terms: is a alkaline pH resistance: increased

Genes whose perturbation gives this phenotype (2):
- PHO3 (acid phosphatase PHO3): null, classical genetics, increased resistance to an alkaline environment in cells treated with 20-80 mM KOH PMID:37068877
- BGL2 (glucan 1,3-beta-glucosidase): null, classical genetics, increased resistance to an alkaline environment in cells treated with 20-80 mM KOH PMID:37068877
